# PMC6145927-41467 2018 5729 MOESM6 ESM.xlsx-Breast Phenotype Genesets-SMID BREAST CANCER BASAL DN

Organism: Homo sapiens
Source: Enrichr library Rummagene signatures
Set type: gene sets mined from supplementary tables of open-access papers
Resource: https://rummagene.com/

Labelled down (698):
AAGAB, AAMDC, ABAT, ABCA12, ABCA3, ABCA8, ABCC3, ABCC6, ABCC8, ABCG1, ABLIM3, ACACA, ACACB, ACADSB, ACKR3, ACOX2, ACSL3, ACSM5, ADCY1, ADCY9, ADGRB2, ADH1A, ADH1B, ADH1C, ADIPOQ,
ADRA2A, AFP, AGL, AGR2, AGTR1, AHNAK, AK5, AKR7A2, AKR7A3, AKR7L, ALB, ALCAM, ALDH1A1, ALDH3B2, ALDH4A1, ALG12, ALG8, ALOX15B, AMDHD2, AMIGO2, ANO1, ANXA9, AOX1, APBB2, APOD,
APPBP2, AQR, AR, AREG, ARHGAP32, ARHGAP35, ARL3, ASAH1, ASCL1, ASPA, ASPH, ASPN, ASTN2, ATP1A2, ATP2A3, ATP7B, ATP8A1, ATP8A2, ATRNL1, AZGP1, B9D1, BAIAP3, BATF, BBS4, BCAM,
BCAS1, BCL2, BEX1, BEX2, BIK, BLVRA, BLVRB, BMERB1, BMI1, BMP4, BMPR1B, BRINP2, BRINP3, BTG2, C1QTNF3, C2CD2L, CA12, CACNA1D, CACNA1H, CACNA2D2, CACNA2D3, CACNG1, CACNG4, CAMK2B, CAMK2N1,
CAMP, CANT1, CAPN9, CASD1, CATSPERB, CBFA2T3, CCDC106, CCDC170, CCN5, CCND1, CCNG2, CCNO, CD36, CDC50B, CDK12, CDS1, CEACAM1, CEACAM5, CEACAM6, CEACAM7, CELSR1, CERS4, CERS6, CFAP45, CFAP69,
CFB, CFD, CHAD, CHN2, CHRD, CHST1, CILP, CITED1, CLBA1, CLCA2, CLDN5, CLEC3B, CLGN, CLSTN2, CNR1, CNTNAP2, COG7, COL14A1, COL4A5, COL4A6, COMMD3-BMI1, COMP, COQ4, COQ7, CPA3,
CPB1, CPD, CPE, CRAT, CREB3L1, CRIP1, CRIP2, CRISP3, CROT, CRY2, CSAD, CSF3R, CST3, CST5, CX3CR1, CXCL12, CXCL14, CXXC4, CYB561, CYB5A, CYBRD1, CYP21A1P, CYP21A2, CYP26A1, CYP2A13,
CYP2A6, CYP2A7, CYP2E1, CYP4B1, DACH1, DCAF10, DCLK1, DCN, DCPH1, DCXR, DDO, DENND1B, DEPTOR, DGKD, DGLUCY, DHCR24, DHRS2, DIO1, DLG3, DLG5, DNAAF1, DNAAF11, DNAI7, DNAJC1, DNAJC12,
DNALI1, DNMBP, DPT, DRC8, DUSP4, DUSP5, DUSP6, DZANK1, DZIP3, ECM1, EEF1A2, EFHC1, EGR3, ELAPOR1, ELF1, ELOVL2, ELOVL5, EMCN, ENPP1, ENTPD3, EPHA3, EPHX2, EPOR, EPS8L1, ERBB2,
ERBB3, ERBB4, ERLIN2, ESR1, ESRRG, EVA1B, EVL, EXOC7, F13A1, F7, FAAH, FABP4, FAH, FAIM2, FAM110B, FAM131B, FAM174B, FAM234B, FASN, FAXDC2, FBLN1, FBP1, FBXL7, FCER1A, FCMR,
FDXR, FGB, FGFR1, FGFR3, FGG, FLRT3, FMO5, FOSB, FOXA1, FRY, FUT8, G6PC3, GALNT10, GALNT6, GALNT7, GAMT, GASK1B, GATA2, GATA3, GATB, GDF15, GFRA1, GGT1, GGT2P, GGT3P,
GGTLC1, GGTLC2, GGTLC3, GJA1, GJA4, GLRB, GNA14, GNG13, GNMT, GP2, GPC3, GPD1, GPD1L, GPRC5A, GPRC5C, GREB1, GREB1L, GRIA2, GRP, GSE1, GSTM3, GSTT2, GSTT2B, GSTZ1, HCFC1R1,
HDAC11, HEATR6, HEBP1, HEMK1, HGD, HGF, HHEX, HIGD1B, HMGCS2, HNMT, HOXB2, HOXB6, HPGD, HPN, HPX, HSDL2, HSPA2, HSPB1, HSPB8, ICA1, IFT122, IFT140, IGF1, IGF1R, IGFBP4,
IKBKB, IL20RA, IL33, IL6ST, INPP4B, INPP5J, IQGAP2, IRS1, IRX5, ISYNA1, ITGA7, ITGBL1, ITM2A, ITPR1, IVD, JMJD7, KAT6B, KAZALD1, KCNAB1, KCND3, KCNE4, KCNJ3, KCNK15, KCNMA1, KCTD3,
KDM4B, KIAA0040, KIAA0319L, KIF13B, KIF16B, KIF5C, KMO, KRT18, KRT19, KRT8, LAMP5, LDLRAD4, LEP, LGALS8, LIAS, LIN7A, LIPE, LMF1, LONP2, LRBA, LRIG1, LRRC17, LRRC31, LRRN3, MACIR,
MAGED2, MAK, MAN1A1, MAN1C1, MAOA, MAP3K12, MAP9, MAPT, MAST4, MATN3, MCCC2, MCF2L, MED13L, MED24, MEGF9, MEOX2, METRN, MFAP4, MFAP5, MIPEP, MISP, MKNK2, MLPH, MMP17, MON2,
MREG, MRPS30, MS4A2, MSL1, MSMB, MSX2, MTARC1, MTUS1, MUC1, MUC6, MYB, MYH11, MYO6, MYT1, MZF1, N4BP2L2, NADSYN1, NAIP, NAT1, NAT2, NAV3, NBEA, NCOA3, NEBL, NEDD4L,
NELL2, NF1, NHERF1, NKAIN1, NME3, NME5, NOVA1, NPDC1, NPY1R, NQO1, NR2F1, NR4A2, NRIP1, NTRK2, NUCB2, NUDT4, OGN, OLFML3, OMD, PAMR1, PAN2, PATJ, PAX2, PBLD, PBX1,
PCBP2, PCK1, PCLO, PCSK5, PCSK6, PDCD4, PDGFD, PDS5B, PDZK1, PDZK1P1, PEX11A, PGAP3, PGGHG, PGR, PIDD1, PIERCE1, PIEZO2, PIP, PLA1A, PLA2G10, PLAAT3, PLAT, PLCL1, PLEKHF2, PLIN1,
PLXNB1, PNMT, PNPLA2, POLD4, POLM, PPDPF, PPIP5K1, PPP1R3C, PRKACB, PRLR, PRSS23, PSCA, PSD3, PSG1, PSG3, PSG4, PSG6, PSG7, PSG8, PSG9, PTGER3, PTHLH, PTK6, PTP4A2, PTPRN2,
PTPRT, PVALB, QDPR, RAB11FIP1, RAB17, RAB26, RAB27B, RAB38, RABEP1, RAI2, RALGPS1, RALGPS2, RAPGEF3, RAPGEFL1, RARA, RBM19, RBM47, RBP4, RDH16, REEP1, REEP5, REPS2, RET, RETREG1, RGS11,
RGS5, RHBDL1, RHOB, RHOH, RMND1, RNASE4, RND1, RNF41, RTN1, SACK1E, SAXO6, SCCPDH, SCD, SCGB2A1, SCGB2A2, SCGN, SCNN1A, SCUBE2, SEC14L2, SELENBP1, SELENOP, SEMA3B, SEMA3C, SEMA3G, SERHL,
SERHL2, SERPINA5, SERPINA6, SERPINI1, SFRP4, SGSH, SH3BGRL, SIDT1, SIGIRR, SIGLEC15, SIL1, SIX1, SLC16A6, SLC18A2, SLC19A2, SLC1A1, SLC1A4, SLC24A1, SLC26A3, SLC27A2, SLC2A10, SLC2A8, SLC35E3, SLC38A1, SLC39A6,
SLC44A4, SLC48A1, SLC49A3, SLC4A7, SLC4A8, SLC67A1, SLC6A4, SLC7A8, SLC9A1, SLIT3, SMIM14, SMN1, SMN2, SMPD3, SNCG, SNED1, SNPH, SNX1, SOCS2, SORD, SORL1, SPAG16, SPARCL1, SPATA7, SPDEF,
SPHK2, SPRR3, SPTLC2, SRCAP, SREBF1, SRI, SSH3, SSTR2, ST6GALNAC2, STARD3, STAU2, STC2, STK32B, STK39, SUPT6H, SVEP1, SYBU, SYT1, SYT17, SYTL2, TAT, TBC1D19, TBC1D30, TBC1D9, TBX3,
TESMIN, TFAP2B, TFF1, TFF3, TFPI2, THBS4, TIMP4, TJP3, TK2, TKFC, TM7SF2, TMC5, TMEM143, TNFSF10, TNIK, TNNT1, TOB1, TOM1L1, TOX3, TP53, TPPP3, TPSAB1, TPSB2, TRAF5, TRAK1,
TREM2, TRIL, TRIM3, TRIM36, TRIM68, TSKU, TSPAN1, TSPAN13, TSPAN8, TTC12, TTC39A, TTC9, TUBA3C, TUBA3D, UBA7, UBL3, UCN, UCP2, UGCG, UGDH, UGT2B10, UGT2B11, UGT2B15, UGT2B17, UGT2B28,
UGT2B4, UGT2B7, UNC119, VAV3, VIPR1, WIPF2, WWOX, WWP1, XBP1, XRCC4, YIPF6, ZBTB16, ZBTB18, ZCCHC24, ZMYND10, ZMYND8, ZNF329, ZNF446, ZNF493, ZNF600, ZNF652, ZNF839, ZSCAN18

Study: PMC6145927
